Disease: Teebi hypertelorism syndrome 2
Species: Drosophila melanogaster
Database: Alliance of Genome Resources disease annotations
Description: A Teebi hypertelorism syndrome that has material basis in mutation in heterozygous mutation in the CDH11 gene on chromosome 16q21.
Identifier: DOID:0081074
Synonyms: TBHS2
Parent terms: is a Teebi hypertelorism syndrome
Evidence codes: IEA electronic annotation

Associated genes (1):
- shg (shotgun): implicated via orthology, IEA based on CDH11 (Hsa)
